Curated Gene Ontology annotations of one organism
Evidence codes: EXP inferred from experiment

extracellular region (cellular component, GO:0005576)
- P0DJN8 (Basic phospholipase A2 Smb-N6): located in, EXP PMID:15032748
- P22827 (Disintegrin barbourin): located in, EXP PMID:2033037

Organism: Sistrurus miliarius barbouri
